# NEURODEVELOPMENTAL DISORDER WITH MICROCEPHALY, SEIZURES, AND NEONATAL CHOLESTASIS

Organism: Homo sapiens
Source: Rat Genome Database disease ontology annotations
Evidence codes: IAGP association of genotype and phenotype

This disease is an autosomal recessive disorder characterized by severely impaired global development apparent from infancy, progressive microcephaly, and neonatal cholestasis. Affected individuals show feeding difficulties, failure to thrive, hypotonia, seizures, hyperkinetic movements, irritability, and poor eye contact or vision, and achieve almost no motor or cognitive developmental milestones. Brain imaging demonstrates agenesis or hypoplasia of the corpus callosum.

Genes annotated directly (1):
- VPS50 (VPS50 subunit of EARP/GARPII complex): IAGP from ClinVar; IAGP from OMIM; IAGP from ClinVar PMID:25741868

Identifier: DOID:9000387
Synonyms: NEDMSC
Parent terms: is a microcephaly; is a cholestasis; is a epilepsy; is a Neurodevelopmental Disorders
